microRNA set: ATG13
Species: Homo sapiens
Database: miEAA, miRTarBase mature

microRNAs (18):
- hsa-miR-10b-5p
- hsa-miR-1249-5p
- hsa-miR-301a-5p
- hsa-miR-301b-5p
- hsa-miR-3126-5p
- hsa-miR-377-5p
- hsa-miR-4443
- hsa-miR-4522
- hsa-miR-4714-5p
- hsa-miR-4779
- hsa-miR-6086
- hsa-miR-6515-5p
- hsa-miR-6797-5p
- hsa-miR-6875-5p
- hsa-miR-6894-5p
- hsa-miR-7154-3p
- hsa-miR-765
- hsa-miR-766-5p
